lncRNA-PE (prolyl 4-hydroxylase subunit alpha 2)
Homo sapiens, LncTarD

Positively regulated targets (1):
- ZEB1 (zinc finger E-box binding homeobox 1): Hepatocellular carcinoma, epithelial to mesenchymal transition(+);cell invasion(+); PMID 28488544

Negatively regulated targets (2):
- MIR200B (microRNA 200b): Hepatocellular carcinoma, transcriptional regulation, epithelial to mesenchymal transition(+);cell invasion(+); PMID 28488544
- MIR200A (microRNA 200a): Hepatocellular carcinoma, transcriptional regulation, epithelial to mesenchymal transition(+);cell invasion(+); PMID 28488544
